Organism: Sus scrofa
Source: Gene Ontology annotations
Aspect: biological process
Evidence codes: IBA biological aspect of ancestor

Genes annotated directly (1):
- ACTR10 (actin related protein 10): involved in, IBA

GO term: retrograde axonal transport of mitochondrion
The directed movement of mitochondria along microtubules in axons towards the cell body and away from the presynapse.
Identifier: GO:0098958
Synonyms: retrograde axon transport of mitochondria
Parent terms: is a retrograde axonal transport; is a axonal transport of mitochondrion
